BARNIDIPINE
Homo sapiens, Probes & Drugs

Targets (22):
- ABCB1 (ATP binding cassette subfamily B member 1): cellular pActivity 4.99
- ADORA3 (adenosine A3 receptor): biochemical pActivity 5.33
- ADRA1A (adrenoceptor alpha 1A): cellular pActivity 5.88
- ADRA2A (adrenoceptor alpha 2A): biochemical pActivity 5.18
- CACNA1C (calcium voltage-gated channel subunit alpha1 C): antagonist; cellular pActivity 5.72
- CACNA1D (calcium voltage-gated channel subunit alpha1 D): blocker; drug target
- CACNA1F (calcium voltage-gated channel subunit alpha1 F): blocker; drug target
- CACNA1G (calcium voltage-gated channel subunit alpha1 G): inhibitor, antagonist
- CACNA1H (calcium voltage-gated channel subunit alpha1 H): inhibitor, antagonist
- CACNA1S (calcium voltage-gated channel subunit alpha1 S): blocker; drug target
- CHRM1 (cholinergic receptor muscarinic 1): cellular pActivity 5.39
- CHRM2 (cholinergic receptor muscarinic 2): biochemical pActivity 5.63
- DRD1 (dopamine receptor D1): biochemical pActivity 5.05
- DRD3 (dopamine receptor D3): biochemical pActivity 5.37
- HTR1A (5-hydroxytryptamine receptor 1A): biochemical pActivity 5.18
- KCNH2 (potassium voltage-gated channel subfamily H member 2): biochemical pActivity 5.75
- OPRM1 (opioid receptor mu 1): biochemical pActivity 5.49
- PGR (progesterone receptor): biochemical pActivity 5.26
- SLC6A2 (solute carrier family 6 member 2): biochemical pActivity 6.2
- SLC6A3 (solute carrier family 6 member 3): biochemical pActivity 5.72
- SLC6A4 (solute carrier family 6 member 4): biochemical pActivity 4.87
- TBXA2R (thromboxane A2 receptor): cellular pActivity 5.35
